Organism: Mus musculus (genes given as human orthologs)
Source: Harmonizome dataset Allen Brain Atlas Adult Mouse Brain Tissue Gene Expression Profiles
Set type: tissue
Association: gene-tissue associations by differential expression of gene across tissues
Measurement: gene expression by in situ hybridization

High expression (1486):
E2F3, DNA2, TRIM56, CALR3, TRIM63, ITFG1, RASSF6, GPR156, RIPK1, SLC35H1, SETD5, CD5L, CD1D, CANX, GNAS, SHISA2, ABCA13, RNF139, FGFR3, AATF, SAV1, SCRG1, HDGF, ATF3, TOP3A,
PRMT6, CPE, ZFAND3, PACC1, HSPB7, TNXB, TM9SF4, RFX7, WNT8A, TIGD3, LANCL1, RPL12, RCAN1, GRN, BARHL2, GNB2, PCDHGA12, SLC7A5, PLAC1, BSX, WDR55, HOOK3, EPHA8, CPSF3, DUSP29,
HNRNPLL, GAST, LZTFL1, CENPO, RNF170, AIMP2, CST7, SLX9, SLA2, TRIR, RBM6, MAFK, SLIT2, DLX1, FBXO8, RNF38, CELSR3, TMEM120A, ITM2B, C2orf68, DOCK7, MRPL24, TIPIN, KRT14, SYNPO2L,
BMP15, ZFAND2B, SLC5A12, MLC1, POLR2C, SRP72, NIPAL1, CUL7, RECQL5, RYR3, PDILT, RPS6KB2, LSM14A, MEP1A, FAM76B, MSRB2, CALML5, KDM4B, CHD2, HSP90B1, MTSS2, ASB4, RANGAP1, LRRC45, MYOZ1,
DDX5, SGSM1, RRAS2, USF1, POU2F2, F8, EBI3, PDIA2, WBP1, PSMG2, COL6A2, MYL6B, TP53BP1, CAMK2G, AFF4, TIMP2, RPL37, ZBTB11, TMEM165, BCAN, CARTPT, BCL2L10, CYP4F22, CCNB1, MANSC1,
ECHDC1, ZNF426, SLC6A6, SMC2, GHRHR, NAA80, EGFL7, LRTM1, SLC15A2, POLD2, WIF1, P3H1, CHST7, GTF2I, DNAJC16, H2AZ1, WASHC1, OBSCN, TEX44, KTI12, RFX1, GPR174, PAPOLA, DEGS2, SLC17A9,
FBXL5, PGM1, CMPK1, HOXD10, TGFBR1, DUSP19, MAT1A, TAPBPL, DERL2, SURF4, CD96, NCF4, CENPF, PCSK1N, PPM1M, SOX12, AGPAT5, TSLIG3A, ZBTB20, C3orf52, CYB5D2, SLC4A1, RNASE9, CPA5, DCBLD1,
KLK3, CERT1, TMEM273, IRGC, MKRN1, CFAP58, ABCC12, EVL, TUT1, HES7, RER1, CAAP1, TMEM53, LOX, OSBPL2, ZBP1, RBM11, SFT2D2, ESCO2, IL24, C3orf38, TXNDC11, MPG, NPDC1, LMNA,
CNN1, CD86, COL5A2, TNS3, ABHD14B, HGFAC, COPA, RAD51AP1, SLC35A1, RFC4, UHRF1, COMMD3-BMI1, CPN1, SYCE1, IGFBPL1, MYEF2, CDK20, ACOXL, HNMT, PKP1, P3H4, AADAC, OR1D2, FAM114A2, CCNH,
LMBR1L, MIOX, UBASH3A, FAM178B, CERS5, DMWD, ERMAP, SOX11, GUCY2C, POU2AF1, RCC1, HDC, SLC5A2, RBM4, MEX3D, ARHGAP22, ZNF518B, PDLIM7, FOXJ3, CCDC77, RALGPS2, FKBP6, ANAPC4, C2, NUP155,
AQP3, MTHFD2L, GRAP2, KIF18A, UNC119, ACOX1, ZIC5, PLXNC1, KIFC2, RAB24, SGIP1, FGG, MOGAT2, ADGRV1, NOP56, ITLN1, DCAF10, IL4, PCBD1, N4BP2L2, HTR2A, JUND, NAE1, ARMC8, ABCG2,
FZD5, GPR85, RSU1, CBR1, ACER3, SYTL4, CRABP2, CREB3L3, CXCR2, CXCR1, GZMK, CD200, MCRIP2, TMEM97, ATP13A5, COL4A3, PARP9, BRD8, COL4A1, DAPK2, MRPS18C, GABRQ, TMUB1, PELI2, NXPH1,
FXYD5, ALDH2, IL1RAPL1, OSTC, FBLN1, TCEAL7, PSMG3, DNAJC24, NXPH4, LILRA5, BIRC5, TMEM14C, UCKL1, NKPD1, RPS6, MAGEL2, PLK4, SERPING1, CHPT1, GBP7, SYT5, EDN2, GRIP1, ZSWIM5, ADGRL2,
DRC1, VASH1, SLC38A7, TCL1A, GIN1, KATNA1, KAT8, CBFA2T2, TTC4, STMN4, LOC102723899, FRAT1, YJU2, ANXA13, BLK, RPL4, DPYSL5, HIF1A, SRSF3, FOXB1, ATP6V1C1, DLX3, MYBPC2, BAIAP2L1, PDC,
BIK, STAT5B, SEC31B, PSMD4, PIK3C2B, RPL6, POSTN, CRLF2, THBD, TRIM28, PWP1, ARG1, REG3G, SLC5A11, MYCBP2, SSR4, GRM7, MTMR10, SMIM14, S100A6, EPHB4, FASTKD5, FCER1G, PLEKHO2, FMO1,
SDF4, PABPN1, SNCAIP, SLAMF9, EPB41L2, IMPA2, NFYC, KIF17, RPL8, C2orf76, ENKUR, MCTP1, SHQ1, MSI1, EPYC, SDC4, OBI1, SSBP4, CLIC1, RIOK1, EPGN, KRT7, MMAA, STK11IP, ACCS,
ARHGAP36, BAZ2B, INTS8, CA8, TIMP1, CLN3, CCL22, USE1, CHRNA2, MED27, DRAM1, MYO5B, FCRL5, ALDH1L2, PNMT, AFM, VIM, UBQLN1, SNX9, UPP2, ATP8B2, EML6, EGF, MATK, IZUMO3,
TERF1, ACADVL, TIFAB, HADH, RNASE4, ANGEL2, SPMIP3, SELL, EPB41L5, IL18BP, IL21, MORN3, EMP3, NHLH1, DBR1, DNASE1L3, ALPG, EFNA5, USP21, SBNO2, PTDSS2, ABHD16A, SSU72, HFM1, MCCC1,
TKT, GLS, P2RY1, CLDN10, UBXN2A, FAM199X, SPON2, IL6R, VMA22, FZD8, DPM3, SFPQ, GPR35, EXOSC2, TNFRSF11B, GJB2, CYP26A1, G3BP1, LDB1, KCNE4, BUB3, ARHGEF17, RALBP1, TP53RK, DPEP1,
SIGLECL1, IFITM3, C1S, CETN3, ZNF664, RPS6KA6, CRTC3, TMEM163, CXCL10, BTN1A1, VKORC1, PPAT, BSPRY, H2BC10, DNAH1, CALCRL, ELOVL3, AGRP, C5orf63, CLCC1, SNAP47, ZNF346, DNASE1, PRKAG2, MTF1,
RNF40, SLC7A7, KCTD19, ATP6V0A4, KCNE3, APOBEC3B, CDK18, APPBP2, SECTM1, ARL6, PIWIL4, TCEA2, TMEM219, ERP44, TNRC6A, ISYNA1, F3, CHRDL1, SFSWAP, ADI1, TSPAN3, ALG5, CHD4, SESN3, SCNN1G,
CBX2, SERPINA10, FANK1, CCN4, KCNV2, DUOXA1, ZBTB24, ETAA1, KIAA1328, IL17F, HYAL1, GPX3, HSD17B10, SET, RNF135, FARS2, ZNF362, NKIRAS2, RPS16, POFUT2, DDI2, LMTK3, TFE3, PHAX, METTL21A,
SLC5A3, HTR3B, MRM2, PSKH1, NAGA, LRCOL1, TMLHE, ZNF565, CSNK1E, CCDC93, MARCKSL1, SEMA4G, TXN2, USP16, DNAJB12, PLET1, WFDC1, C11orf24, MMP15, UFSP1, EXOC6, KDM8, DDAH2, SLC6A11, MAEL,
SPRY1, RPS11, CFAP418, OAF, MTHFR, C1orf56, SLC7A6OS, AOX1, AADAT, PACRGL, RUFY4, ALPI, PIEZO2, ZC3H8, IFT52, OTOR, ZG16, THAP1, FANCB, KRT17, MPO, CLDN22, RGS7, CASQ1, FAM228A,
TMEM106C, C1QTNF2, AAR2, NUBP2, NPFF, VILL, D2HGDH, PIK3R4, SEMA4A, NGFR, ZNF410, FREM1, NIPSNAP3A, FLT1, KDF1, NUP43, OR4C3, AARSD1, NUF2, SBNO1, IDNK, DCDC2, RETN, SCG2, PMPCA,
RNPS1, SLC18A2, DGKB, NUP210, RFC3, NALF1, IL38, CANT1, TMPRSS11D, RNF213, ACSM3, XBP1, GET4, RPL37A, KCNK13, IKZF1, TLE2, TRIM47, PCDHB5, PNLIP, HHAT, ZNF250, CRTAP, CLEC12A, IL13RA1,
RNF128, HLF, ADAMTSL4, LMO1, NIBAN1, ISG15, DDX47, AKR1B10, RIPPLY3, SLC33A1, SRMS, CFAP68, C19orf47, PAN3, TNFSF8, PLCB3, LIPH, EPX, DNASE2, NLRX1, FRG1, CDK5, LMAN2L, PLA2G6, PELO,
EAF2, CEP41, CORO1C, HTATIP2, PDE9A, DYRK1A, SEC61G, PPOX, MSN, NPR2, DTL, NR4A2, RP1L1, BTK, METTL18, CITED1, GRTP1, CYP1A1, TRAFD1, IFNAR1, TMEM209, SH3PXD2B, CMSS1, MMACHC, NUFIP1,
TAC1, CARD11, PDE6A, ENO4, C19orf81, CNTN5, NUCB2, ZNF623, GPRASP3, KATNBL1, ZNF672, TMC8, AUNIP, SNU13, PPIH, ELL, GALNT15, EIF4A3, TDRD3, FAM78A, UNC5D, TOR1A, SLC3A1, FGF3, DDX39A,
HCK, GBA1, DYRK1B, DONSON, SMC5, DNAJC17, RABL2A, MKLN1, PAFAH2, RAX, SMS, APOF, SRBD1, NUDCD2, CMTM8, CIMIP4, HLA-DQA1, PPIL6, ZCWPW1, CCL2, CHGA, PLA1A, MMP28, ENTPD1, MORF4L2,
PTS, FBXO32, MPZL2, ZC3H12D, SSH3, APOC4, GNAO1, RAB11FIP3, ALG9, UBR4, KERA, ARL10, ZDBF2, DEPP1, CISD2, C1orf35, MYL12B, FGB, MINDY4, XXYLT1, UBE2A, CACNG1, PARP8, PLIN5, GNB1L,
RPS19, DBNL, SDS, SLC25A32, RHBDL1, ERBB2, GATA2, CD226, CD63, GK2, POLR2K, SGMS1, LOXL3, LRRC40, SRSF2, REPS1, ADCK5, PRR5, GRM2, PELI1, SRD5A1, CRYZ, ABCC9, CMC2, P2RX2,
DHRS7C, RIN2, TMEM201, FXYD1, LRRC42, PTGS2, GPX7, SENP6, SFRP2, PIK3C2G, CD3E, CASTOR1, GPC4, VIL1, C3, DND1, NADSYN1, PARVG, MAPKAP1, CDK15, DCPH1, CAV1, SLC33A2, SLC26A8, TSC22D1,
CREM, RNASE10, RCL1, RPS23, ZNRD2, ST8SIA3, RASSF1, THOC3, DNAH7, AMACR, MMP11, PLEKHF1, VWA1, ME2, ZMYM3, PTPRO, RWDD2B, DAPL1, PLCD1, CTXN2, RAB39A, CLCA1, WDR46, GPR22, TMEM176B,
PANX3, RASSF9, TMEM79, LIAS, PGLYRP2, DMTF1, RAC2, SLC17A2, BDKRB1, P2RX7, CSPG4, CNGA2, PHYH, CLEC10A, NIT2, PLSCR1, SCN11A, ADM, GALM, TRMT2A, C1orf53, TMEM168, EDDM3B, KCNMB3, PAH,
NCAM1, MGAT1, GRHPR, TMEM38B, BRCA1, CAPNS1, TMED3, OPN1LW, STARD7, RPS28, OAZ1, NRSN1, ZNF691, RPS25, AREG, DDHD1, TECRL, TMEM95, SUV39H2, ECE2, SSR2, NSMCE1, NUPR1, RPL35, GSTM4,
NFIL3, BICRA, TXNRD2, SIL1, FBXL4, PILRA, CTSK, TUBG2, DNAJC11, TMEM144, SIRT5, CDK2, ADAT1, CCDC15, SHROOM1, MATN4, ADAT2, MORN4, TLR2, LEFTY1, SUOX, AGBL5, KHK, RPA3, NLRP5,
PKIG, ZPR1, EMC3, MTCL3, STK4, MYPN, RAB23, GPRC6A, C10orf90, GET3, ASF1B, NDUFB4, PER3, CD180, DENND1C, ETFDH, CWC15, C11orf91, PTAFR, EIF3M, TTLL9, EIF5A, IL20RB, EXOSC7, MPPED2,
GRM6, SHISA9, RPL21, TNS2, EPHX1, B3GALT4, LIME1, INSL5, IL2RB, OXGR1, PGM2, MACROH2A1, PRPH2, TMEM253, IGF2BP1, MIER2, NAA15, SLC28A2, PDE4B, LEPR, ST18, DCAF12L2, MATN1, ARR3, SKIDA1,
CCDC191, E2F1, CNTF, FASTKD4, TTC14, CHRM5, MRPS18B, DPH6, MYCBPAP, CDC73, EIF4EBP1, CALCR, ODAD1, FAM149B1, HEYL, NANS, TMCO4, ANO1, ACTRT2, VWA3A, CDKN2C, RBMX2, PEX12, GPX6, ANKRD10,
BRD3, BTC, PCNX4, INHA, KLF4, EMC9, TRARG1, PLBD1, ABCD1, ACTR2, TMEM9B, BEX4, TSR3, CCNB2, DNAAF2, GRHL1, YY1, TOR4A, RNASE13, FAR1, SLC47A1, TRIB3, TPH1, LIN28B, GPR171,
SCYL1, ZNF14, RASGRP3, RHPN1, TES, USP24, VPREB3, LHX9, CPA1, TMEM106A, SEPTIN5, P2RX6, F10, SPACA7, IFT46, RALGAPB, NPHS2, CYP1B1, ARF6, GDPGP1, SGSM2, EPHB3, GGT1, CERS3, EDEM1,
TRAPPC6B, CCNE2, PPP1R16A, SLC25A35, CSNK2A1, POPDC1, TAT, GMDS, RPS6KL1, EMC6, COX7A2, LYZL6, FRMD5, PJA1, PGF, HSD17B2, ACSS1, DMTN, GOLGA5, GSX1, NOP16, TRAF5, GLIS2, HDAC10, HVCN1,
CFAP52, ZBTB7C, PDIK1L, DCAF13, CCS, MAOB, STAB1, FBP2, CCDC106, MZT2A, PROKR2, DUSP26, PPEF2, EFHD1, UBE2F, BIRC6, NATD1, ARPC1B, RIPK3, ZNF580, CRIPTO, PRG2, ZSWIM3, MRPS23, CYP2E1,
FAM32A, MYOM3, RPS2, TMEM218, TOLLIP, TNK1, CD4, JADE1, ANXA9, RPL7, TEX11, ALPK1, IPO9, ADISSP, GPN3, CASP8, ZNF618, PPEF1, ISL1, CHTF18, PRNP, IFRD2, EGFLAM, EXOSC10, TIMCC,
TMPRSS6, CDCA2, PKD2, SH3TC2, ENKD1, EXOSC3, MMS19, CBX5, CDC14A, FBP1, CMKLR2, HSPA4, ARHGAP17, PLAAT1, MED7, IFIT1B, SHISA4, AKT1, FOLR2, GPR37L1, ATPAF2, ENPP1, SIRT3, MGARP, HAUS4,
POU2F1, REC114, GLE1, RARA, GRXCR2, TFCP2, GNL3L, LAMB2, PICALM, DPF2, OLFML2B, ALDH1L1, PECR, OR51A7, STMND1, WDR6, GJB6, WDR81, PAPSS1, ERCC8, ADCYAP1, ZNF267, CDH3, IRAK4, SP110,
RPS27L, LIPK, PCDHB14, PUM3, RPP21, TAP2, GLO1, GCLC, FKBP3, RNF144B, SPATA4, LILRB3, ADRM1, UBE2O, DDO, RPS13, RNPEPL1, CDX2, PRSS50, UTF1, RUSC1, SCARA5, AR, IDO2, RGL2,
DERA, ARRDC1, ATG7, METAP1D, FHL5, ZFP82, TMT1B, KLHL10, BEND5, PHF23, PDGFD, TREX1, WDR73, TRIM6, SLC12A3, EXTL3, SNX11, TMEM185B, TM4SF4, SOCS4, LAIR1, PRPSAP2, TNFRSF19, MAP3K20, GALNT13,
CIAO3, FAH, RTCB, TP53I11, CDK7, SFN, GSTA3, EMCN, MCM4, ADH1C, PLXNB2, OPLAH, MASP2, SPAG11B, NAB2, EXOSC5, PES1, FERD3L, ATP11B, REC8, APBA1, MEF2B, BMAL1, IL1R2, TEX9,
TMEM125, ERGIC1, MTHFD2, ZFYVE19, DNHD1, PPCDC, THAP2, IFT74, RPS20, HAUS8, CD320, TMEM176A, TRMT11, IKBKB, RNPC3, GJB5, NEK5, PLPP5, UCP2, UNG, STX3, ALCAM, TBC1D32, ISG20, STAT3,
CIDEB, PIPOX, CAMSAP1, DCAF7, CD80, CELF4, ERLIN2, ATF7, TRAM2, ARL14, PIGF, STN1, PPM1G, TEX28, SLC17A6, WDR77, ARHGEF1, CIZ1, PLEK2, ANKRD49, ATXN7L1, UPK1B, LONP2, HECA, PARD6G,
PPP4C, DAP3, SPEM2, HYCC2, SYNGR3, TRAK1, RABL3, ENTREP1, ZC2HC1C, SMC1B, WBP4, TMEM208, ALKBH4, UGT1A3, GOLPH3L, ALOX12B, MYL9, SGCZ, GPS1, SUGP2, RPS10, GPN2, ABHD5, OR10P1, CRIP3,
AMFR, PLA2G4A, CAPN9, CYP39A1, MCM3AP, PPP1R14D, LIG1, EIF2S1, GNMT, BTG3, INA, MMP9, LENEP, IL17D, MAB21L3, USP19, PIK3IP1, INTS9, DTX3, GC, KLHL5, TNFAIP6, SLC16A10, MAGEB16, RNF180,
FSCN2, TRAPPC5, ITIH3, CLDN6, PRKACB, GFPT2, SLC44A4, CCN2, TM9SF1, G6PC1, P2RX1, TAF1D, IGF2BP3, BCL3, TAF4B, MOSMO, CHDH, CYP4F8, MOGAT1, SIX3, ISY1-RAB43, NUBPL, GTF2H1, ENG, RNF19A,
SMG9, TNFRSF21, SPATS2, TIMM50, GPC6, HOXB6, RNF168, KICS2, NPL, RBM47, FBXO2, NLE1, RASGRF1, NDUFV3, ISLR, STAMBPL1, CHRNE, ANKMY2, PYGL, SLC19A3, PELI3, CTF1, MBL2, IAH1, SARDH,
KIAA0040, C17orf58, PXN, MTX2, PDLIM2, C1GALT1, AXL, PTPN22, SMTN, ENTPD6, POLE2, CELSR1, FOSL2, PATL1, MAJIN, KCTD9, ZCCHC9, TMEM161B, UBE2I, PABPC4, HNF4A, DDX3Y, NDN, FIBP, SEC61B,
MOSPD1, SPEF1, INMT, SEC24D, UQCRQ, EPCIP, IL23A, RGMB, DNAAF5, RPS12, KIF24, ZFP42, STMN1, PHTF2, FXR2, OR52L1, MARCHF9, FAM53A, HORMAD1, UGP2, FEZF1, GTF3C2, RBL1, FASLG, ACP2,
CIB1, PDZK1IP1, PLSCR3, MAP7D3, ART4, B3GNT7, SPIDR, NDRG2, LRRC43, MELTF, RAN, TOR1B, ETNK1, ZC3HC1, SLAMF1, DNMBP, TMEM204, SEZ6L, RNF133, CD8B, TOM1, FBXO43, ZFAND2A, RNF115, MYLK,
TCIM, CLEC4A, GDPD2, GPANK1, CALB1, GLMP, FGFBP1, KRT25, CXCL13, LSM2, MEOX1

Low expression (146):
KCNJ12 THEM4 LIN52 SYNDIG1L IL1RAPL2 TRA2A NUP85 LRRC59 OGDHL CCDC87 TMEM61 TBC1D5 DHRS4 STEAP2 ZNF597 NAT9 CDK8 KRT12 HPGDS INTS15 SRARP PPIG NUDT19 RNF220 STIM2
RBP2 FANCM SH3BGRL3 MOB4 IPO8 PAIP1 CDK11A CLDN17 WDR7 MRE11 SVIL VWC2L SLC15A5 IRF2BPL RAB33B NT5M RMC1 UBN1 LETM1 SLC45A1 MRPL49 SLC25A40 UBE4B GRIA3 RNF111
TMEM69 NCKIPSD ZSWIM7 SIN3A GADD45A XDH CLPP BORCS8 SGF29 SPARCL1 F11 TMEM26 FSAF1 URB1 ADAM20 RASSF3 PGP TESC GALNTL5 TIMM44 HPS3 UBE2C HSPD1 PLS1 PCNX2
TTC33 COL18A1 SPATA13 TRIM10 PSMD5 PSTPIP1 MBTPS2 RETREG3 SLC2A6 NUP62 DHX37 PSMC3 POM121L2 PPP1R16B CFAP91 TMEM256 ARL13A CCDC124 IPPK SPIN1 CEP295 NCEH1 OR5AR1 GOPC ZNF385B
PPM1H ASAP2 LRRFIP1 PPDPF TLCD3A BRSK1 ST6GALNAC3 SRM SCFD1 RASA3 PIGQ HSPE1 STAM SAE1 PGBD5 ABHD17A AKAP7 USP31 ADCK2 LMX1A SNRPD1 TMEM260 UFM1 DUSP5 RP2
ANKZF1 GPATCH2L LYSMD1 PNLIPRP1 TRAPPC3 ATP5MF-PTCD1 SCN8A LUC7L2 LGI1 AP4S1 MAP7 UBQLN4 FAM13C GRIPAP1 GGA3 HMX2 DNAJA2 OXR1 ABI1 TPR ELOA

Gene set: mantle zone of THyB-V
